Disease: Neck webbing
Species: Homo sapiens
Database: DisGeNET, all sources
UMLS: C0221217
Class: Congenital Abnormality

Score 0.1 to 0.3 (78):
- FOXC2 (forkhead box C2)
- ACTB (actin beta)
- ACTG1 (actin gamma 1)
- AEBP1 (AE binding protein 1)
- BRAF (B-Raf proto-oncogene, serine/threonine kinase)
- CBL (Cbl proto-oncogene)
- CDC42 (cell division cycle 42)
- CHN1 (chimerin 1)
- CHRNG (cholinergic receptor nicotinic gamma subunit)
- GPC4 (glypican 4)
- FLI1 (Fli-1 proto-oncogene, ETS transcription factor)
- GPC3 (glypican 3)
- GLE1 (GLE1 RNA export mediator)
- HNRNPK (heterogeneous nuclear ribonucleoprotein K)
- HRAS (HRas proto-oncogene, GTPase)
- IGF1R (insulin like growth factor 1 receptor)
- KRAS (KRas proto-oncogene, GTPase)
- LMNA (lamin A/C)
- MEOX1 (mesenchyme homeobox 1)
- KMT2A (lysine methyltransferase 2A)
- MYH3 (myosin heavy chain 3)
- NF1 (neurofibromin 1)
- NRAS (NRAS proto-oncogene, GTPase)
- PPP1CB (protein phosphatase 1 catalytic subunit beta)
- MAP2K1 (mitogen-activated protein kinase kinase 1)
- MAP2K2 (mitogen-activated protein kinase kinase 2)
- PTPN11 (protein tyrosine phosphatase non-receptor type 11)
- RAF1 (Raf-1 proto-oncogene, serine/threonine kinase)
- RASA2 (RAS p21 protein activator 2)
- RB1 (RB transcriptional corepressor 1)
- RIT1 (Ras like without CAAX 1)
- RPS19 (ribosomal protein S19)
- RPS24 (ribosomal protein S24)
- RRAS (RAS related)
- SMS (spermine synthase)
- SNRPB (small nuclear ribonucleoprotein polypeptides B and B1)
- SOS1 (SOS Ras/Rac guanine nucleotide exchange factor 1)
- SOS2 (SOS Ras/Rho guanine nucleotide exchange factor 2)
- SRY (sex determining region Y)
- TBX2 (T-box transcription factor 2)
- NKX2-1 (NK2 homeobox 1)
- TNNI2 (troponin I2, fast skeletal type)
- TNNT3 (troponin T3, fast skeletal type)
- TP53 (tumor protein p53)
- TPM2 (tropomyosin 2)
- TTN (titin)
- SHOC2 (SHOC2 leucine rich repeat scaffold protein)
- LZTR1 (leucine zipper like post translational regulator 1)
- SMC1A (structural maintenance of chromosomes 1A)
- NAA10 (N-alpha-acetyltransferase 10, NatA catalytic subunit)
- PIGL (phosphatidylinositol glycan anchor biosynthesis class L)
- GDF3 (growth differentiation factor 3)
- SEMA3E (semaphorin 3E)
- PIEZO1 (piezo type mechanosensitive ion channel component 1 (Er blood group))
- MAFB (MAF bZIP transcription factor B)
- IRX5 (iroquois homeobox 5)
- ZMPSTE24 (zinc metallopeptidase STE24)
- SLC35A1 (solute carrier family 35 member A1)
- MRAS (muscle RAS oncogene homolog)
- KAT6B (lysine acetyltransferase 6B)
- ANKRD11 (ankyrin repeat domain 11)
- BCOR (BCL6 corepressor)
- MKS1 (MKS transition zone complex subunit 1)
- CHD7 (chromodomain helicase DNA binding protein 7)
- XYLT2 (xylosyltransferase 2)
- BLTP1 (bridge-like lipid transfer protein family member 1)
- COL25A1 (collagen type XXV alpha 1 chain)
- MYO18B (myosin XVIIIB)
- DNAJC21 (DnaJ heat shock protein family (Hsp40) member C21)
- AMER1 (APC membrane recruitment protein 1)
- A2ML1 (alpha-2-macroglobulin like 1)
- B3GLCT (beta 3-glucosyltransferase)
- CEP120 (centrosomal protein 120)
- BMPER (BMP binding endothelial regulator)
- TAPT1 (transmembrane anterior posterior transformation 1)
- NALCN (sodium leak channel, non-selective)
- GDF6 (growth differentiation factor 6)
- TTN-AS1 (TTN antisense RNA 1)
